Organism: Homo sapiens
Source: Harmonizome dataset DISEASES Text-mining Gene-Disease Association Evidence Scores
Set type: disease
Association: gene-disease associations from automated text-mining of biomedical literature
Measurement: association by text-mining

Genes (102):
- HEXA (hexosaminidase subunit alpha)
- HEXB (hexosaminidase subunit beta)
- GLB1 (galactosidase beta 1)
- GM2A (ganglioside GM2 activator)
- HEXD (hexosaminidase D)
- ETFA (electron transfer flavoprotein subunit alpha)
- CTSA (cathepsin A)
- GALNS (galactosamine (N-acetyl)-6-sulfatase)
- KIF11 (kinesin family member 11)
- PSAP (prosaposin)
- PTK2B (protein tyrosine kinase 2 beta)
- NEU1 (neuraminidase 1)
- GALC (galactosylceramidase)
- ARSA (arylsulfatase A)
- ARSH (arylsulfatase family member H)
- GAA (alpha glucosidase)
- GBA1 (glucosylceramidase beta 1)
- SHD (Src homology 2 domain containing transforming protein D)
- NAGA (alpha-N-acetylgalactosaminidase)
- NAGLU (N-acetyl-alpha-glucosaminidase)
- SKAP2 (src kinase associated phosphoprotein 2)
- UGCG (UDP-glucose ceramide glucosyltransferase)
- NPC1 (NPC intracellular cholesterol transporter 1)
- IDS (iduronate 2-sulfatase)
- INTS5 (integrator complex subunit 5)
- GML (glycosylphosphatidylinositol anchored molecule like)
- MS4A4E (membrane spanning 4-domains A4E)
- MPI (mannose phosphate isomerase)
- GLTP (glycolipid transfer protein)
- GUSB (glucuronidase beta)
- ENC1 (ectodermal-neural cortex 1)
- NPC2 (NPC intracellular cholesterol transporter 2)
- SLC75A1 (solute carrier family 75 member 1)
- LAMP1 (lysosome associated membrane protein 1)
- ATCAY (ATCAY kinesin light chain interacting caytaxin)
- IDUA (alpha-L-iduronidase)
- SLC17A5 (solute carrier family 17 member 5)
- CHIT1 (chitinase 1)
- MGAT4C (MGAT4 family member C)
- CTDP1 (CTD phosphatase 1)
- SEMA6A (semaphorin 6A)
- SNCB (synuclein beta)
- ELN (elastin)
- MS4A6A (membrane spanning 4-domains A6A)
- DARS2 (aspartyl-tRNA synthetase 2, mitochondrial)
- CHPF (chondroitin polymerizing factor)
- GBA2 (glucosylceramidase beta 2)
- DYM (dymeclin)
- M6PR (mannose-6-phosphate receptor, cation dependent)
- AIF1 (allograft inflammatory factor 1)
- MCOLN1 (mucolipin TRP cation channel 1)
- GLA (galactosidase alpha)
- GANC (glucosidase alpha, neutral C)
- GCNT4 (glucosaminyl (N-acetyl) transferase 4)
- PTGDS (prostaglandin D2 synthase)
- NEU3 (neuraminidase 3)
- IGF2R (insulin like growth factor 2 receptor)
- CLN3 (CLN3 lysosomal/endosomal transmembrane protein, battenin)
- GCNT1 (glucosaminyl (N-acetyl) transferase 1)
- ENGASE (endo-beta-N-acetylglucosaminidase)
- CCL3 (C-C motif chemokine ligand 3)
- ACP2 (acid phosphatase 2, lysosomal)
- TWNK (twinkle mtDNA helicase)
- ABHD14A (abhydrolase domain containing 14A)
- MANBA (mannosidase beta)
- NEU2 (neuraminidase 2)
- HYAL1 (hyaluronidase 1)
- B4GALNT1 (beta-1,4-N-acetyl-galactosaminyltransferase 1)
- DPAGT1 (dolichyl-phosphate N-acetylglucosaminephosphotransferase 1)
- PANK1 (pantothenate kinase 1)
- CKAP5 (cytoskeleton associated protein 5)
- LGALS7 (galectin 7)
- SPAM1 (sperm adhesion molecule 1)
- AFP (alpha fetoprotein)
- FABP3 (fatty acid binding protein 3)
- GCNT2 (glucosaminyl (N-acetyl) transferase 2 (I blood group))
- EPHA1 (EPH receptor A1)
- TPP1 (tripeptidyl peptidase 1)
- ASAH1 (N-acylsphingosine amidohydrolase 1)
- TFEB (transcription factor EB)
- FMN1 (formin 1)
- IRF6 (interferon regulatory factor 6)
- APTX (aprataxin)
- MBTPS1 (membrane bound transcription factor peptidase, site 1)
- UBC (ubiquitin C)
- UBR5 (ubiquitin protein ligase E3 component n-recognin 5)
- RPS27A (ribosomal protein S27a)
- GBE1 (1,4-alpha-glucan branching enzyme 1)
- SACS (sacsin molecular chaperone)
- UBB (ubiquitin B)
- SYN1 (synapsin I)
- BIN1 (bridging integrator 1)
- AGL (amylo-alpha-1,6-glucosidase and 4-alpha-glucanotransferase)
- PICALM (phosphatidylinositol binding clathrin assembly protein)
- NCR3 (natural cytotoxicity triggering receptor 3)
- SPHK1 (sphingosine kinase 1)
- MRC1 (mannose receptor C-type 1)
- NPTX2 (neuronal pentraxin 2)
- PHEX (phosphate regulating endopeptidase X-linked)
- MUC5B (mucin 5B, oligomeric mucus/gel-forming)
- GALT (galactose-1-phosphate uridylyltransferase)
- CCL21 (C-C motif chemokine ligand 21)

Gene list: gangliosidosis
